Dclk1
Mus musculus, miEAA, miRTarBase mature

microRNAs (5):
- mmu-miR-124-3p
- mmu-miR-15a-5p
- mmu-miR-181a-5p
- mmu-miR-34b-5p
- mmu-miR-7b-5p
